GeneRIF Biological Term Annotations
Organism: Homo sapiens
Source: Harmonizome
Statements describing functions of genes distilled from biomedical publications

ADGRD1, OR52I2 (gpr133)
CASP10, CASP8 (d302)
DNAJC13, EHD1, EHD3, EHD4 (membranetubulating)
GRAP2, GRB2, PTPN23 (domainprotein)
PRKCA, SERPINE1, YES1 (levelsactivity)
FBXO32, FOXO1, TRIM63 (hypertrophyinducing)
MYOCD, TGFB1I1 (factormyocardin)
PRKCD, PRKCQ (replicationinfectivity)
EGFR, PRKN, TP53 (cancerlinked)
BRCA1, BRCA2, RAD51 (repairindependent)
ASXL1, RUNX1, SRSF2, TET2 (transcriptionepigenetic)
PCK1, PPARG, SOS2 (genesppargamma)
ADAMTS13, POGLUT1 (ofucosyltransferase)
CDC14A, CDC14B (transcriptionimmortalized)
ERCC2, PRKAA2, STK11 (cancersusceptibility)
HBA2, HBB, HBZ (zeta2beta2s)
TNFRSF11A, TNFRSF11B, TNFSF11 (signalingosteoimmunology)
ARHGEF9, GLRA1, GLRB, SLC6A5 (hyperekplexia)
DAXX, MDM2, RASSF1, USP7 (deathdomainassociated)
JUN, MMP1, MMP3, NFKB1 (networkdependent)
COMT, KCNJ6, MAOA, OPRM1 (painrelated)
FGFR1, FGFR3, TACC1, TACC3 (genesfgfr1)
EIF3F, MIR146A, TET2 (tumornormal)
AHCY, MTHFR, NFKB1, KMT5A, SLC25A26, TYMS (sadenosylhomocysteine)
FYN, PTPN13 (domainligand)
RUVBL1, RUVBL2 (nucleosomeactivated)
IFNG, NOS2, STAT1 (transcription1)
HSD3B2, IFNB1, IL6, IRF5, NFKB1, TEAD3 (factor5)
IL1B, ITGB8, MAP3K7, PRKAA1, TNFSF10 (factorbetaactivating)
RNF4, SUMO1, SUMO2 (chaininduced)
